Relations of Homo sapiens TM2D2 in curated interaction databases, through Pathway Commons

TM2D2 interacts with ALG8 (IntAct/BioGRID) [PMID 28514442]; APEX1 (BioGRID) [PMID 28986522]; ERGIC2 (IntAct/BioGRID) [PMID 28514442, 33961781]; GJB2 (IntAct/BioGRID) [PMID 32296183]; MBOAT7 (IntAct/BioGRID) [PMID 28514442, 33961781]; PARP2 (IntAct) [PMID 21812934]; PCNX3 (IntAct/BioGRID) [PMID 28514442, 33961781]; PIGM (IntAct/BioGRID) [PMID 28514442, 33961781]; RIGI (BioGRID) [PMID 32513696]; RNF123 (BioGRID) [PMID 29676528]; SGPP1 (IntAct/BioGRID) [PMID 28514442]; SIDT2 (IntAct/BioGRID) [PMID 28514442, 33961781]; SLC29A1 (BioGRID) [PMID 33961781]; SLC47A1 (IntAct/BioGRID) [PMID 28514442]; SPCS1 (BioGRID) [PMID 33961781]; TM2D3 (IntAct/BioGRID) [PMID 28514442, 33961781]; TMEM39A (IntAct/BioGRID) [PMID 28514442, 33961781]; TMEM97 (IntAct/BioGRID) [PMID 28514442, 33961781]; UQCC1 (IntAct/BioGRID) [PMID 28514442, 33961781]; UQCC2 (IntAct/BioGRID) [PMID 28514442, 33961781].